# regulation of adherens junction organization

Organism: Gallus gallus
Source: Gene Ontology annotations
Aspect: biological process
Evidence codes: IEA electronic annotation

Any process that modulates the frequency, rate or extent of adherens junction organization.

Genes annotated directly (1):
- RDX (radixin): involved in, IEA

Further genes annotated to more specific terms (3):
- ADD1 (adducin 1)
- PTPN23 (protein tyrosine phosphatase, non-receptor type 23)
- BMP6 (bone morphogenetic protein 6)

Identifier: GO:1903391
Synonyms: regulation of adherens junction assembly and maintenance; regulation of adherens junction organisation
Parent terms: is a regulation of cellular component organization
Regulates: regulates adherens junction organization
Child terms with annotated genes: negative regulation of adherens junction organization (1); positive regulation of adherens junction organization (2)
